GO term: regulation of epidermal growth factor receptor signaling pathway
Species: Bos taurus
Database: Gene Ontology annotations
Description: Any process that modulates the frequency, rate or extent of epidermal growth factor receptor signaling pathway activity.
Identifier: GO:0042058
Synonyms: regulation of EGF receptor signaling pathway; regulation of EGF receptor signalling pathway; regulation of EGFR signaling pathway
Parent terms: is a regulation of ERBB signaling pathway
Regulates: regulates epidermal growth factor receptor signaling pathway
Child terms with annotated genes: negative regulation of epidermal growth factor receptor signaling pathway (18); positive regulation of epidermal growth factor receptor signaling pathway (15)
Aspect: biological process
Evidence codes: IBA biological aspect of ancestor; IEA electronic annotation; ISS sequence or structural similarity

Genes annotated directly (8):
- FER (FER tyrosine kinase): involved in, IEA
- IFI6 (interferon alpha inducible protein 6): involved in, ISS
- MVB12A (multivesicular body subunit 12A): involved in, IBA; IEA
- MVB12B (multivesicular body subunit 12B): involved in, IEA
- PTPN12 (protein tyrosine phosphatase non-receptor type 12): involved in, IBA; IEA
- RHBDF1 (rhomboid 5 homolog 1): involved in, IEA; ISS; IBA
- RHBDF2 (rhomboid 5 homolog 2): involved in, IBA; IEA
- WDR54 (WD repeat domain 54): involved in, IEA

Further genes annotated to more specific terms (32):
ADAM17, ADRA2A, AFAP1L2, AGR2, CBL, CCDC88A, DGKD, EGFR, GPER1, ITGA1, LOC786363, MMP9, MVP, NUP62, PDE6G, PDE6H, PLAU, PLAUR, PTPN2, PTPRJ, RNF126, SHKBP1, SOCS4, SOCS5, SPRED1,
SPRED3, SPRY1, SPRY2, SPRY4, TGFB1, ZFYVE28, ZGPAT
